# prolactin receptor binding

Organism: Macaca mulatta
Source: Gene Ontology annotations
Aspect: molecular function
Evidence codes: IBA biological aspect of ancestor

Binding to a prolactin receptor.

Genes annotated directly (1):
- PRL (prolactin): enables, IBA

Identifier: GO:0005148
Parent terms: is a cytokine receptor binding
